# ERF (ETS2 repressor factor)

Organism: Homo sapiens
Source: ChEA3 tissue library, skin
Content: genes co-expressed with the factor in samples of this tissue

Co-expressed genes (300):
MAP7D1, ARHGDIA, RAB35, KLF16, FKBP8, HSF1, SF3A2, FZR1, SCAF1, REXO1, ZNF653, GIPC1, GNB2, RAB5C, GSK3A, NELFB, U2AF2, TRAF7, STRN4, ZNF205, ZNF787, RAB1B, CHTF8, PPP6R1, RALY,
DDX54, CDC37, VARS1, TSC22D4, PSMD3, HDGF, YKT6, SENP3, HGS, RBM42, ATXN7L3, STARD3, MTA2, RPS6KA4, ZNF598, SGTA, FBXL19, HOMER3, APH1A, BAG6, CAPN1, ATAD3A, SLC75A1, CIC, ZNF777,
DVL1, DGKZ, ZBTB45, TLE5, SCRIB, PFN1, ZNF865, TMEM259, PDAP1, TMEM102, EIF5A, GIT1, PACSIN3, DCAF15, DAPK3, MAPKAPK2, SZRD1, SART1, RABL6, TRABD, STUB1, DOHH, KLC2, CSNK1G2, CORO1B,
MAP2K2, PTPA, RNF126, AP1S1, CRTC2, ZC3H3, UBE2J2, USF2, CCDC61, FBRS, INO80E, ARF3, MGAT4B, NACC1, CLUH, AKT1S1, RHOT2, MED25, ACTN4, CHMP1A, UBALD1, TSSK6, ATXN2L, PRPF19, PES1,
EVI5L, TAF6L, PWWP2B, DNAJC5, POLDIP2, FSCN1, UPF1, MAF1, ATP6V0C, SH3BP1, UBE2M, DAZAP1, ADRM1, LEMD2, RELA, CDK16, CARM1, PTBP1, STK11, GTF2H4, PRKCSH, USP5, PLCB3, CEP170B, AKT2,
CNOT3, FLII, TBL3, AKT1, ADAM15, ZNF282, SMTN, PFKL, NCLN, GTPBP6, AP2A1, ALDH4A1, NFKBIL1, RAB11B, RANGAP1, CDC34, TTLL12, MFN2, TMEM63B, VPS37C, TMEM250, TRIP6, RIC8A, CDC42EP1, IRAK1,
CASKIN2, CLPTM1, CTDNEP1, RNF167, GNL1, MLF2, TPD52L2, PPP5C, FURIN, FPGS, CIZ1, SLC52A2, PPDPF, PTPN23, CLPTM1L, KHSRP, MTA1, PPP1R14B, MEPCE, AGRN, MED24, CLSTN1, ADAT3, EPN1, GNAI2,
TELO2, PPP4C, SF3B4, NDOR1, PPP1R9B, COPE, RP11-80H5.5, RP11-343C2.11, DRAP1, TP53I13, PLXNB2, GNA11, SYMPK, BAP1, CNOT12, AGAP3, CARD10, WIZ, H1-10, CSK, BTBD2, BSG, ZDHHC5, EFHD2, VASP,
MAP2K7, MARK4, TMEM184B, WDTC1, SMARCB1, CALM3, CCAR2, EPHB4, HNRNPUL2-BSCL2, BCL9L, PPP2R5B, WDR18, TOLLIP, MBD3, INTS1, OTUD5, ZDHHC18, CENPB, ATP13A2, AXIN1, TMEM129, CHMP4B, DLST, PTMS, GPC1,
ESRRA, PRRC2A, LRRC73, RAD23A, BAHD1, NSMF, PAQR4, XAB2, MRPL4, ISY1-RAB43, PHRF1, SREBF2, SLC38A5, B4GALT2, TAGLN2, CPTP, TNFRSF12A, ANAPC2, DNAJB2, SIGMAR1, SBF1, AP1B1, SORBS3, PRKACA, EFNB1,
TMUB1, RXRB, CHERP, ZMYND19, MARK2, HIRA, FOXK2, TBC1D9B, RAVER1, MAEA, MOGS, PPAN, EPS8L2, ATN1, THOP1, PNPLA6, RTKN, INF2, PLEKHM2, CACTIN, ABHD8, SHKBP1, SNRNP70, NEURL4, TAOK2,
UBA1, TICAM1, ELK1, UBAP1, GRINA, CCDC124, KCTD5, SEPTIN9, PTGES2, RAI1, MICALL1, LSM14B, OGFR, DUS3L, GPRIN1, PIK3R2, RPL28, EIF4H, UBALD2, BAIAP2, MIB2, ZBTB22, PYGO2, VPS37B, SF1
